Organism: Homo sapiens
Source: Harmonizome dataset DisGeNET Gene-Disease Associations
Set type: disease
Association: gene-disease associations curated from genetic association studies
Measurement: genetic association by data aggregation from genome-wide association and other genetic association studies

Genes (18):
VHL, SDHB, KRT14, GATA3, MITF, PBRM1, MME, SLC2A1, HIF1A, CDC73, ELOC, VDR, CA9, KRAS, KRT7, AMACR, HNF1A, EGFR

Gene set: Clear Cell Papillary Renal Cell Carcinoma
Link: https://www.disgenet.org/browser/0/1/0/C4518333
